microRNA set: GO0035815 positive regulation of renal sodium excretion
Species: Mus musculus
Database: miEAA, miRWalk GO mature

microRNAs (7):
- mmu-miR-124-3p
- mmu-miR-301b-3p
- mmu-miR-362-5p
- mmu-let-7d-5p
- mmu-miR-324-3p
- mmu-miR-181a-5p
- mmu-miR-15a-5p
